ZBTB12 (zinc finger and BTB domain containing 12)
Homo sapiens, DoRothEA, low-confidence levels D and E

Confidence scale: A (highest, curated) to E (lowest, predicted from motifs or co-expression)

Confidence E, positive mode of regulation (336):
ZFHX2, SH3BP5L, UBE2L6, TMEM25, THAP8, GPRASP3, P2RX7, SIPA1L3, RCC1, PIAS4, PRICKLE4, CALM3, WDR27, CACYBP, PARP10, TOP1MT, FBXL19, EXD2, EHMT2, CROT, SMYD5, SOX12, TP53BP1, THTPA, ZSWIM9,
CROCC, EXTL2, LLGL1, PRMT1, NFRKB, ABCC10, SPDYE1, TAF6, HACD3, TMEM216, ZNF318, TMEM177, PTPN23, PAK4, LAGE3, STX10, GAL3ST4, CTCF, PJA1, LRRC61, FANCE, ACAP3, ZFYVE19, RBFA, JMJD7-PLA2G4B,
TAB1, BTBD2, VILL, NEK9, RBM3, TMEM79, RNASEH2A, FAM167B, ZNF768, SIRT4, HP1BP3, ZNF320, ZNF618, TRIM65, KCTD17, CNPY3, CYB5R5, NVL, CDK20, DNAAF5, PRR12, ARL10, CABIN1, TCEA3, GPR63,
CCDC8, C10orf143, SEMA4F, PIGU, SCML1, ZBTB22, ARAP1, SAC3D1, ZNF341, TMEM14A, ROGDI, DHX34, CRELD1, C2CD3, ZMYM3, REXO4, PPP1R26, ZFP69B, COLGALT1, PLXNA1, HSDL1, FZD2, RABL2B, DPAGT1, WDR6,
PPT2-EGFL8, MEX3A, TMEM101, FKBP2, C3orf18, LRRC46, P3H4, TYSND1, EPHX2, MEGF8, RUFY1, SLC46A1, CCDC90B, PPM1B, UBTF, XYLB, ARMCX6, RPGRIP1L, EXOC7, BTRC, TMEM94, QRICH2, CFDP1, RBM4B, YEATS2,
SLC6A9, MED11, RUSC1, GALM, ANKRD35, CTBP1, SLC5A3, STT3A, CACNB3, CRIP3, MRPL48, GEMIN6, UQCC2, SERPINH1, ERCC2, HSD17B1, BRCA1, MRI1, MAN1C1, CEP19, TONSL, ZNF786, SYNGAP1, PPM1F, TRERF1,
SLC45A3, TBCK, UNC119, SMO, TECR, CCDC97, KHK, PSPH, KDM4A, BSCL2, ZNF70, TAF1A, TMCO4, MIR1915HG, SMARCAL1, FAM209B, CEP78, GPR137, MEN1, NEK11, PIP4K2B, CEP41, HAUS5, AMER1, RCOR2,
HSD11B1L, NME6, HEMK1, NUP62, APOBEC3F, AARS2, GGCX, MPI, DFFA, MAMDC4, ABCC5, NCDN, DPH5, CUL7, RUVBL1, MCM3, KLF9, UBQLN4, PFKM, ZNF236, TBC1D24, MAMSTR, PEX6, CHTOP, ABHD14A,
TADA3, MTRFR, HGH1, RAD52, RNF214, CBX1, DNAAF8, SNUPN, PYROXD2, TSPAN10, CEP89, NELFB, DGLUCY, JRK, COPS7B, MINK1, CUL9, SBDS, ZNF74, MBLAC2, CHID1, ANO8, DCPS, RCCD1, EML2,
FGD1, MED22, KYAT1, TRIM5, WDR59, DENR, PYGO2, XYLT2, THAP2, EPN2, INCENP, MED20, TIMELESS, DHFR, MANEAL, CPLANE2, TLR5, ITFG2, LMAN2L, PPIP5K1, SUFU, UBE2Z, INTS8, TMEM39B, LRRC45,
OGG1, FBXO46, CNOT3, THNSL1, MRPL18, CDAN1, CMTM1, TCEANC2, TTC5, LRSAM1, TRAF2, C20orf96, LARS2, EFCAB11, PRXL2B, AGO1, CSTPP1, DNASE1, PGBD2, LRFN3, GDF11, PACS1, CNPY4, ZFP64, STX12,
BCORL1, PTCD2, TMEM218, PRMT7, NUDT3, GANAB, FOXRED2, ZNF774, XAF1, NYNRIN, CAD, ZNF692, FLRT1, PRKCSH, TRIL, NMNAT1, MMACHC, RNASEL, CCDC102A, SLC35E2A, CEP250, NIPSNAP1, NTHL1, B9D1, TUBB,
U2AF2, DLG3, DNMT3A, MAZ, PRMT2, SLC12A9, NDRG3, DALRD3, UNK, RPAP1, HEXIM2, HIRIP3, TBC1D9B, HCN3, PINLYP, BANF1, PCED1A, IGSF9, PORCN, CCDC142, ZNF512B, KY, NBPF1, INTS3, TMEM63B,
FANCG, COG4, HIGD1A, KDM2B, HSPA1L, PAFAH1B3, CCDC34, TM9SF4, FIGNL1, PBX2, ERP29
